Rapgef6
Mus musculus, miEAA, miRTarBase mature

microRNAs (5):
mmu-miR-5098 mmu-miR-511-5p mmu-miR-758-3p mmu-miR-9-5p mmu-miR-26a-5p
